# Synucleinopathy (part 1 of 2)

Organism: Homo sapiens
Source: Harmonizome dataset DISEASES Text-mining Gene-Disease Association Evidence Scores 2025
Set type: disease
Association: gene-disease associations from automated text-mining of biomedical literature
Measurement: association by text-mining

A neurodegenerative disease that is characterized by the abnormal accumulation of aggregates of alpha-synuclein protein in neurons, nerve fibres or glial cells. (Human Disease Ontology, DOID_0050890)

Genes (4961):
SNCA, LRRK2, TH, PRKN, SLC6A3, PINK1, PARK7, MAOB, APP, BDNF, GDNF, MAPT, TARDBP, COMT, HTT, ATP13A2, IL1B, SLC18A2, MAOA, APOE, VPS35, DDC, AIF1, SOD1, IL6,
DRD2, NR4A2, TNF, CASP3, GFAP, LRTOMT, NGF, AKT1, PSEN1, CYCS, RBFOX3, ACHE, NEFL, BACE1, FUS, C9orf72, ACTB, PRNP, MTOR, GAPDH, BCL2, UCHL1, ADORA2A, CREB1, ALB,
HMOX1, SNCB, BCHE, PITX3, GSK3B, INS, TREM2, SIRT1, SNCAIP, PPARGC1A, NFE2L2, PXDN, PXDNL, HSPA4, TLR4, DLG4, FBXO7, MFN2, LMX1A, IL10, SYN1, CDK5, BECN1, PIK3CG, GRIN2B,
SQSTM1, PIK3CB, IFNG, GPX7, PIK3CD, GPX2, GPX3, GPX8, GPX5, GPX6, CHAT, PPP1R1B, DRD1, TP53, BAX, PIK3CA, JUN, NRTN, DNM1L, DNAH8, SLC1A2, NTRK2, PLA2G6, PTGS2, VDAC1,
SNCG, NES, GRM5, FGF2, CHCHD2, RAB29, PSEN2, SYNJ1, TGFB1, PVALB, TOMM20, CASP1, HTRA2, HSPA8, FOS, NFKB1, PPARG, CALB1, IGF1, MFN1, CDNF, CCL2, MAP2, HTR1A, SLC6A4,
DNAJC6, KEAP1, S100B, VPS13C, PRKACB, PRKACA, PRKACG, IL1A, ULK1, GRIN2A, VIM, GRIA1, MAPK3, NLRP3, IAPP, SYP, ATG5, FIS1, TSPO, HTR2A, TFEB, CALM3, PARL, DRD3, HSP90AA1,
CD4, ATG7, TFAM, CALML5, CALML4, VCP, CALML3, CALML6, YWHAQ, HSP90AB1, TXN, TMEM175, IL18, RAB10, MBP, CTSD, SLC17A7, HCRT, HSPA5, DNAJC13, GRN, SLC17A6, SIRT2, NTF3, IL4,
TAC1, PIK3C3, LGALS4, GSR, THY1, ATXN3, PTEN, TLR2, SNAP25, GPR37, SLC1A3, DCX, OPTN, STAT3, ITGAM, SOX2, LAMP1, CYBB, MAP1LC3B, PDYN, EGF, TFRC, SLC11A2, SHH, NQO1,
CTNNB1, CASP9, SIGMAR1, CX3CR1, RHOT1, SOD2, DNAJB1, GABARAPL1, GABARAPL2, NEFH, SIRT3, DBH, GIGYF2, GAD1, MYC, CNTF, ATXN2, SYN3, HIF1A, GCG, TPPP, NEUROG2, GRM4, VAMP2, CLU,
MAP1B, KCNJ6, CALCOCO2, SYN2, FMR1, IL17A, CXCL8, RAB8A, ATF6, CD8A, TMEM230, HSPA9, BNIP3L, MAP1A, MAPK8, CX3CL1, GPX4, BCL2L1, MMP9, ZNF746, NFKBIA, CTSB, RAB5A, NOS1, ZFPM1,
GAP43, UBQLN2, FGF8, CACNA1D, MANF, EIF2AK3, HDAC6, TOMM40, FOXO3, GRM2, USP30, SORL1, OCLN, IL2, KLF4, GRIA2, RAB39B, VPS26A, SYT1, HDAC9, ARRB2, CD68, ERN1, SLC18A3, NPY,
CACNA1A, SRC, FOXA2, XBP1, FUNDC1, GABARAP, SYT11, CAMK2A, TBK1, CRP, ITPR1, ATXN3L, EN1, PAX6, SLC6A2, POU5F1, CNR1, MAP3K5, COQ2, ATG12, TJP1, TRPV1, CCK, FXN, NTF4,
VAPB, MCU, CLDN5, CD300C, BNIP3, ICAM1, MFF, BIN1, MECP2, CHMP2B, LAMP2, LRRK1, NOS2, FGF20, OLIG2, ASCL1, CYP2D6, ACE, SH3GL2, ITPR3, NBR1, FYN, RHO, VPS29, CASP8,
ACO1, MYD88, TTR, ANXA5, ATXN1, POMC, GCH1, PARP1, CCL5, SCARB2, AGT, EIF4G1, COX4I1, PTPRC, GLP1R, SV2A, ADCYAP1, DRD4, GRM1, LEP, PSAP, IDE, ESR1, SMPD1, MUL1,
NTS, DCTN1, HSPB1, STUB1, PPARA, GHRL, NTRK1, DDIT3, KCNA3, DENR, SLC1A1, MAP1S, IFNB1, SST, ABCA7, OXT, VCAM1, ARRB1, HMGB1, NPC1, XDH, PPIF, RAB3A, PICALM, TMEM106B,
OPA1, DNM1, RHOA, EGFR, HTR2C, ADAM10, CTSS, CD63, RIC8B, CCL3, DNAJC5, RPS6KB1, NGFR, GFRA1, CHCHD10, VIP, NRGN, OTX2, LMX1B, NANOG, CANX, TMEM119, FN1, CXCL10, CP,
ATXN7, ADRB2, CRH, UCP2, TYROBP, SEPTIN5, FOXO1, GLUL, IL13, FGF13, GLB1, GRIN2D, SLC32A1, OPRM1, SLCO6A1, ENO2, ACO2, NEUROD1, PENK, RAB11A, H3C12, TBP, NFE2, PANK2, NOS3,
H3-3B, GPNMB, LINGO1, NEFM, RIPK1, GCLC, PDE10A, H3-4, H3C13, ARG1, H3-5, HTR1B, CALB2, HSPB3, NOX4, INSR, CAV1, POLG, NEDD4, GRIN1, CHM, AGER, FTH1, MOG, CSF2,
MMEL1, ATG13, CD9, TNFRSF1A, RB1CC1, FGF4, EIF2AK2, LTF, CSF1R, DNTT, GLRX, ATF4, MAF, ATG16L1, CACNA1C, TRAF6, FGF9, HOMER1, RIT2, HSPB2, DPYSL2, SYT12, ZUP1, SLC40A1, MYH14,
FAAH, HRH3, LOX, TUBB3, CD44, FGF5, APAF1, FGF18, FGF17, PLK2, TOR1A, AMBRA1, FGF10, TSG101, GSDMD, CD200, TYR, FGF22, HDAC1, SCARB1, RELN, FGF7, FGF6, GALC, DRD5,
FOSB, FGF16, EGR1, MRC1, NT5E, RHOT2, GAD2, SORT1, FGF3, MARCHF5, SV2C, EPO, GJA1, VPS13A, RMDN3, MIEF2, DISC1, CXCL12, CXCR4, ATG14, GRM3, TMTC1, PPIG, IKBKB, RING1,
DICER1, CTRL, TAX1BP1, GRIN2C, ATG3, EIF2S1, RAB35, CD36, CFL1, NDUFS4, ACE2, ADORA1, L1CAM, BCL2L11, RAB1A, LRP10, ESR2, REN, STAT1, PGAM5, SUMO1, UBE2S, TRIM32, PHF1, CDC42,
CGAS, CD81, IREB2, UBE2K, TLR3, SLC2A1, WIPI1, CUL3, CNP, MT1E, NR4A1, HTR2B, MMP3, PON1, NDUFS3, SKP1, LRP1, MAPK14, CHI3L1, MAPK1, P2RY12, DUOX1, GCLM, FTL, MLKL,
NRF1, SIRT6, CSF1, TOMM70, AIMP2, RIPK3, MIEF1, IDO1, DGKQ, MPO, CACNA1B, DNMT1, CYP1A2, NRXN1, SOX1, TXNIP, NLRP1, AGFG1, ALDH7A1, UBE3A, HMGCR, MAP1LC3A, CCL4, IRS1, CFL2,
NR3C1, ATP4A, PSPN, PLP1, PRL, ATP12A, TRAK1, CCDC62, HNRNPA1, GNAQ, NOX1, GPR55, POU3F2, CCR2, MYT1L, SARM1, SIRT5, B2M, RHEB, ITIH4, ATM, TBL1X, DPP4, AHR, PLAT,
ALS2, WNT1, CS, RAB7A, GRM7, SAG, BAG3, DYRK1A, TAAR1, RELA, FOXP3, NKRF, TXN2, ALDH1L1, JAK2, PRDX2, ABCA1, MGLL, CD86, HSP90B1, RAB32, HCAR2, UBE2L3, CA4, CCND1,
SLC2A4, SPG11, LIF, PPP1R3A, CKB, LIN28A, RYR1, UBQLN1, SLC7A11, PHGDH, PICK1, AIM2, BAG5, ATG10, SIRT7, NCSTN, VPS13D, ENG, RPTOR, ACMSD, HSPA1B, CXCL1, CAMK4, LMNB1, PKM,
ABL1, UGCG, PGK1, EP300, CKM, EEA1, REST, CKMT1B, STX1B, SLC6A1, HDAC2, GSK3A, NOTCH2NLC, CISD1, THAP1, MOBP, GRIA4, MCOLN1, FLOT1, CAPN1, CALR, TOMM22, RILPL1, CKMT2, APOA1,
HPGDS, CCR5, IRF3, HAMP, NCAM1, MMP2, CUL1, ACSL4, RGS4, CD200R1, SLC25A27, GAK, FCGR3B, MEF2D, DIABLO, ATG101, C3, SLC8B1, RABIF, RYR2, IMMT, SPG7, GPT, LGALS3, MCCC1,
TSC2, PRKCD, NCF1, PRKG1, OPN4, SLC41A1, FCGR3A, MDM2, CD34, HSPB8, LHB, CREBBP, FASLG, GPR6, TLR9, CYP2E1, FOXG1, PHB2, ATG9A, NOG, CDKN2A, SDF4, VDAC2, PIK3R4, SLC39A8,
UQCRC1, PAF1, CD33, NMNAT2, MAG, NOTCH2NLA, KNG1, C19orf12, UBA1, CAMK2G, EDN1, SPP1, CRHR1, HDAC3, MME, RTN4, CYP3A4, IL5, SHANK3, NEDD4L, REL, YWHAZ, STX1A, DROSHA, MAP3K13,
PCNA, INA, NPC2, GRM8, PECAM1, CBS, SNX1, PACRG, OGG1, HDAC4, TPM3, VGF, FIG4, ABCB1, PPARD, OMA1, KANSL1, PER2, ITGB1, APOD, ERVW-1, BAG1, USP8, KLK6, TRPA1,
AGO2, CAST, KAT2B, IL1R1, WDR45, POTEF, ATP1A3, SMN1, ANK1, CPLX1, BMP4, RASA1, SIRT4, DNAJB6, PRDX3, RASD2, SH3GL3, IFNA1, CSF3, PYCARD, CYP46A1, CD40, IDO2, MEF2C, CRYZ,
BST1, CHUK, HPRT1, STX17, USP14, MAP3K12, CLN3, FABP7, ADIPOQ, NLRC4, UQCRC2, NRXN2, MAPK9, TBC1D15, MAP2K4, NDUFA10, PRDX1, AR, EIF4E, IGF1R, NLGN1, ARIH1, SIAH1, STMN2, DUOX2,
ANKK1, ISL1, NDUFV2, IDH2, ARTN, MAP2K1, NDUFS1, IL3, MB, TXNRD1, SRXN1, DLX2, PSENEN, MICU1, GSTM1, SMN2, PRKCA, TWNK, CCL11, SLC39A14, GOLPH3, IGF2R, GRIA3, GRIK2, PFN1,
NEUROD6, TBR1, LONP1, CAMKK2, SNX3, PNOC, FFAR2, TPH1, YME1L1, HSPD1, MAPK11, DLG2, C1QA, WIPI2, PTBP1, ST13, ELAVL3, PREP, RBM8A, PTK2B, ATP7B, DAPK1, CASP6, SMPD3, IKBKG,
P4HB, CTSL, XPR1, EEF1A1, SPAST, NDUFB8, APOB, ATOX1, GAL, SERPINA1, MAPK12, IDH1, CD47, XIAP, APH1A, STH, DES, KAT2A, FFAR3, HNRNPA2B1, ALDH2, SLC30A3, NPTX2, PDE4A, LDLR,
HP, SHMT1, UVRAG, H2BC21, ALDH1A1, PTGS1, ATP5F1B, ATP7A, ASAH1, FABP3, PRKCG, VIPR2, SNPH, NRG1, UNC119, HLA-DRB5, CDKN1A, KCNJ10, SGK1, DDIT4, A2M, CTRB1, ATP13A1, HTR3A, SDHA,
HGF, CFTR, GBA2, CTRB2, NOD2, RILPL2, SLC17A8, LCN2, P2RX7, TOMM7, IL33, GRM6, MS4A6A, APEX1, NDUFV1, RET, HIP1R, SLC2A3, ATP5F1A, HSPBP1, CHRM1, UNC13A, VPS4A, IRAK1, SLC12A5,
ZFYVE1, CDK2, CD2AP, AGTR1, ERBB2, BCL11B, VSNL1, TGFB3, ALOX15, LINGO2, STIM1, STXBP1, MCL1, IL34, TCHP, BCL2L13, NTRK3, NEDD8, ABCG2, SLC25A14, TLR7, RTN4R, NAMPT, CRY1, TET1,
PMCH, GPR88, TPH2, SOCS3, STK39, FKBP8, CHIT1, OGA, VDAC3, YWHAG, ULK2, PTPN1, NCS1, UBE2N, PPM1H, CST3, IGF2, NTSR1, UBC, DBN1, PLEK, ATF3, HLA-DRA, CDK1, SERPINA3,
MAPK13, CLOCK, SMPD2, SH3GL1, TIMP1, PIWIL4, KDR, ARC, GRK2, PYY, SUMO2, FNDC5, GPHN, RAB12, PTPN5, NDUFA9, ESRRA, CRYAB, PIWIL1, C4A, PPT1, SETX, PDGFRB, SP1, ADA,
TLR1, SOX10, PDIA3, ADORA3, RBX1, BRCA1, PLEK2, AMPH, SLC18A1, H6PD, TMBIM4, HRH1, ELAVL4, FKBP1A, DNMT3A, SLC6A11, LIMK1, ADCY5, ENDOG, RUBCN, NMNAT1, SOX9, COX4I2, GSTM2, TRPC1,
FADD, LRRC37A, APLP1, CASP7, MGAM, AMFR, SPHK1, FGF21, COXFA4, ELAVL1, RAB4A, CTH, NOTCH1, PSMD4, TDO2, WNT3A, NR1D1, USP15, TIA1, HSPE1, UCHL3, NTN1, SESN2, PRDX6, SYNGR3,
TRAK2, AGRP, SYNJ2, SPI1, TAF1, CD163, MAVS, SDHC, EPHA1, NEIL2, P2RX4, STX6, ANG, H2AC18, NLGN3, NUCKS1, UCP1, PPIA, EIF2AK4, LRP5, GUSB, SELE, ERVFRD-1, ADAM17, SI,
NCOA4, NEUROG1, NGB, GNAO1, GFRA2, PANX1, H2AC20, ROCK1, SLC6A13, P2RY6, CAPN2, HFE, TGFA, MTHFR, CDH5, SEMA3A, GSN, KIF5A, HSF1, SREBF1, CNTNAP2, FXR1, YY1, CRY2, ERV3-1,
EN2, DAO, ITGAX, CYP1A1, MSN, SNAPIN, YWHAE, KCNH2, CD19, TMEM97, SYT4, ENO1, ANK2, RAB5B, BMP2, EPRS1, CLPP, VIPR1, STK11, G6PD, SNAP29, CASP2, IGLON5, TUBA4A, VPS13B,
FA2H, NDUFS2, MFGE8, IGDCC3, EEF2, FXR2, HMOX2, OSTF1, UBE4B, KCNA1, SMAD3, AFG3L2, CDK5R1, CDH17, MAPK7, GLO1, VPS26B, DUSP1, PLD2, SLC1A6, GRIK1, AKAP1, E2F1, FCGR2B, PTN,
TRH, H4C6, EPS15, RPS6, HNRNPC, GP2, GSTP1, SV2B, DNMT3B, UBE2D2, NCF2, RPS6KB2, LAP3, DMD, MERTK, PSMB8, DKK1, EIF4EBP1, IL22, SOD3, HSPA1A, CAV2, SLC12A2, WNT3, ATXN10,
STEAP3, CDC37, GRIN3A, BECN2, UQCRFS1, RCOR1, G3BP1, CEBPB, CHRM4, VAMP7, MATR3, DNM2, SLC3A2, FTO, SNX27, SIPA1L2, SCN1A, CYP27A1, RNF19A, CYBA, TRAP1, USP19, DGCR8, PSMD5, CLDN1,
TRPV4, CDH1, MIF, KCNA2, PNMA3, FKBP5, CHCHD3, LRP8, GRIK5, RAPGEF3, GSTO1, INPP5D, ADK, PDE7A, SMAD2, WDFY3, PIKFYVE, MMUT, PCSK1, PLA2G4A, BAG2, SDHB, WNT5A, BLVRA, ANK3,
RUNX2, ALOX5, MTR, TRPM7, ANXA1, ZSCAN21, CACNA1G, RAB8B, KIF1A, CACNA1E, KL, SPR, RAB27A, FURIN, FGF1, CDH2, UBE2A, SDCBP, LRP4, FOXP2, TMC6, YKT6, SNAP23, ARG2, TYRP1,
CNR2, NRCAM, YWHAH, PTGDS, SLC30A10, IRS2, GPER1, UBB, OLIG1, MT2A, RAPGEF4, NNMT, CARD16, ARF1, CD38, COX5B, SCIN, TERT, AADAT, AXIN1, FKBP4, SEPTIN4, MICU2, PON2, MPST,
GABBR1, PC, NLGN4X, ATN1, CYP2C9, IL15, BGLAP, GPR3, PCSK5, ANXA8, H4C7, MRPS7, PLD3, POLI, CD274, GOLGA2, IL7, RICTOR, SNAP91, APBB1, AIFM2, CLDN7, ARF6, GPR37L1, UBE2I,
ITK, TUBB2A, LRRC37A3, GDAP1, KITLG, POU4F1, HNF4A, PEPD, NR4A3, NR1H4, MLST8, SCN2A, CCNL2, KMO, PSMC4, AKR1B1, SGCE, LHX6, HTR1D, CYP2C19, C4B, OXR1, BMP7, NEIL1, LPL,
SERPINE1, BACE2, NLGN2, HNMT, ATG4B, TBC1D5, ASIC2, C3AR1, GLRX2, ANXA2, SYK, RPH3A, SREBF2, ATF5, RAB3IP, ROCK2, OMG, VAPA, PPP1R12C, MT3, SCD, STX5, TGFB2, ENTPD1, PPP1R9B,
RELB, AVP, KCNB1, PPP2R2B, HLA-DRB1, RILP, SAMM50, GOT2, COX5A, P2RY13, KIT, CFAP410, S100A10, RGS10, HUWE1, TPCN2, SRY, SPTAN1, VTN, KLC1, ADNP, TRPM2, GNAL, CLN5, TNFSF11,
SHC1, PDCD6IP, CLEC7A, SNX5, ERBB4, IRF7, PLG, CD80, MSRA, PDGFRA, GDF15, PPID, EZH2, PANK1, SCN8A, FCGR2A, MAPK8IP3, NDUFA1, TUBB4A, PTRHD1, YWHAB, CLN6, MEF2A, TXNDC9, CTCF,
GZMM, PI3, EPHA4, ELN, TPI1, TRPM8, KYNU, GRB2, NOX5, VCL, NDUFA5, EPHX2, LDHA, EEF1A2, LYN, BIRC5, GLA, VAMP8, RPS6KA1, DNAJA1, HCRTR1, PPARGC1B, COX8A, RIC3, TMEM163,
XRCC6, CHCHD6, NDFIP1, PLEKHM1, PSMD14, ATP10B, CAV3, CYP2B6, PAH, MC3R, SLC25A37, NEK1, BBC3, HDC, ADRB1, RETNLB, RBFOX1, NUCLEOLIN, CLTC, TACR1, APLP2, USP7, COASY, SUCLG2, SHANK2,
SLC8A3, HNRNPDL, SELP, H1-0, LAG3, NCF4, DAGLA, COX7C, CST7, PNMT, CDK4, MMP1, ANGPT1, TXNRD2, NAPEPLD, VWF, LMNA, ACAN, SAA1, SYT2, PM20D1, SPHK2, EFNA5, HSD17B10, ATP5F1C,
H2AX, H1-2, XPO1, MPP2, TMPRSS2, SLC1A7, CAMK2B, USP9X, CHCHD4, FAS, GRID2, P2RX3, C1QB, SCT, WASHC4, TRADD, SOX6, HRH4, NSF, OMP, NEUROD2, NRP1, XPO5, S100A6, AGRN,
CARTPT, FAF1, CFH, KCNC1, TJP2, GHSR, SAA2, CYP19A1, SPAG9, CCNA2, UBE2D1, ATP6AP2, CPZ, TUBB, OGDH, KCNJ11, HES5, GABBR2, HTR6, CLPB, NDUFS7, MSX1, DEPTOR, MFHAS1, LMNB2,
TCF4, COQ7, PDSS2, LTA, CASS4, PTK2, NDUFA2, SPTLC1, PRKRA, AMY1B, AANAT, HLA-DQB1, RIMS1, SLC7A5, ITPR2, GDF5, RTL10, NOTCH3, NOX3, SMCR8, GIP, NKX2-2, LGI1, AXL, PSMF1,
MSTN, PTGES, ABCC8, IRF1, SLC25A4, ERO1A, WAS, GPKOW, NPAS4, APOOL, GLI1, COPS5, HCLS1, TFB2M, TFR2, APLN, RPL10A, FOXO4, CTTN, UBE2E2, SERPINA6, KRAS, JAK1, RIN3, NKX6-2,
DLX1, PMAIP1, MSI1, UCP3, P2RX2, GSX2, NDUFS5, EHMT2, ARSA, EPAS1, UCN, SOCS1, ELP1, VAC14, UCHL5, MAP1LC3C, VTI1B, DNAJB2, ANPEP, RNF31, LY96, STIM2, EARS2, PABPC1, CSN3,
WASHC5, SYT7, CPLX2, GNA12, MAP2K3, RDX, IL9, STMN1, STAT6, ITPKB, PACS2, IL1RN, GRIN3B, ADRA2A, P2RX1, RPS15, ABI3, CLTCL1, OXTR, CXCL9, APTX, GATA4, STIP1, MIDN, USP24,
ELOVL7, USP35, CD40LG, DHFR, CA2, IFNAR1, PROM1, PLA2G2A, CD28, PDE5A, ZNF569, PPP2CA, DLGAP3, REEP1, SLC16A1, PPP1R15A, ZNF436, TNFRSF1B, CHRNA4, ALCAM, GBX2, MYOD1, SLIT3, VLDLR, RAB2A,
RPE65, THBS1, SERPINI1, CCL20, CORIN, LRRC37A2, PLCG2, GABRA1, PTH, GPR18, CEBPA, BCAP31, SUCO, TGFBR1, NFE2L1, HSPB6, NFATC1, NQO2, VAMP4, UNC13B, ITM2B, GNRH1, COX17, CYLD, SNX2,
HRH2, CYC1, NKX6-1, TUBA1A, EGR2, ZNF629, ZNF501, EIF4A2, KCNQ2, PTGES3, ZNF44, TREM1, P2RY2, EMX1, ATL3, NPAS2, GPBAR1, ZNF763, PAK6, CD55, NPPA, RAC2, CD74, ATP5PF, ADCY10,
CBLN1, GSTO2, TUBB4B, NCAN, NR1I2, PTS, SIRPA, LETM1, SIDT1, NPAS1, SENP3, CASP4, NDUFS6, HAP1, AMY2A, SELENOP, LTN1, DLG3, NDUFB5, GPT2, ADCYAP1R1, LRP2, SLC24A4, TGM2, TRAF2,
AFF1, SMURF1, KAT5, SEMA5A, AKT2, DPP6, RAB40AL, APOC1, RCAN1, GRIK4, ADH5, SLC5A7, KDM1A, EZR, CACNA1H, NCOR1, NUS1, FAM47E, TNFRSF10B, PER3, BTRC, CLN8, ARL17A, HAGH, PDHA1,
PRKDC, PEX5, DVL1, RAB6A, RGS7, SLC29A4, MARK2, CELF1, NDUFB10, ENTPD2, PRKD1, DLG1, PLK1, OSBP, RANBP2, LPCAT3, IRGM, TLR5, RGMA, HDAC11, KCNC3, TRAT1, CYREN, OTUB1, ABCG1,
HRAS, TPP1, CSNK2A2, DLD, MFSD2A, SALL1, SPTLC2, AHSA1, LEPR, LIPN, GPR52, COQ8A, SCG2, GJB6, CTSC, SCN9A, GPR12, BIRC2, KCNJ2, PLCG1, IRAK4, KLC2, LRP6, DST, NPTXR,
CSTB, MAP3K11, GRIP1, SYBU, KYAT1, SLC38A3, TNFRSF21, GLS2, IRF8, BTBD9, TUBB6, MYO5A, RACK1, NRXN3, KDM6B, TRPC3, RAB27B, UBQLN4, SPTLC3, FGFR1, SNX6, ADAR, UFD1, ATP5IF1, NLGN4Y,
GJB1, PPP3R1, ISG15, GPR34, AP2B1, HNRNPK, CYP2A6, CTLA4, PDGFB, SMO, COX10, ADRM1, STAT5A, KCNN3, MC1R, PDE4B, PSMD11, IL6R, IDUA, HTR5A, EIF4A1, SEC61A1, ARL17B, VAMP1, ALPL,
FLNA, STBD1, KIF5B, PTPN11, BCL2L2, F2R, AK1, TRPV2, TNFSF10, RYR3, RD3, HDAC5, KLC3, PRDX5, CACNA1I, SERPINE2, PSME4, TYRO3, TP53INP1, SACS, HAO1, RGS6, DHODH, ANXA7, HBEGF,
EDEM1, CDK6, SYNPO, ARNT, KCND2, HK2, GABRB3, NDUFB3, SMAD4, CSNK1D, SLC30A1, CNTN2, CYP1B1, KCNJ8, TLR8, LCK, SLC22A3, HTR7, STAT5B, RAC1, ATP6V1A, METTL3, ITGB2, ATP6V0A1, INSC,
BRAF, TCP1, TRPC4, FCGR1A, MARCKS, SRR, HDAC8, FBXW7, FOXA1, NUBP2, PDE1B, NAT2, LGMN, FYCO1, UQCRQ, CACNA1S, TLR6, FLT1, TGOLN2, PRKCZ, RGS2, CXCR2, NEK7, TIMP2, EPHB2,
CD82, RAF1, C11orf58, RTN3, PLCB1, S100G, ALPP, ACOX1, GABPB1, SPARC, GORASP1, SLC16A7, SLC2A2, NFATC2, UBR1, EFNB2, MEGF10, FERMT2, PARG, ATP2A2, CNTN1, SLIT1, TFE3, PGK2, AKT3,
NDUFS8, RETREG1, TGM6, HBB, LHX3, UBQLN3, TET2, USP13, FPR2, SP100, UQCR11, KAT8, TRPC6, TOLLIP, ARL5B, SCN10A, GJD2, C1QC, GADD45A, OTC, ZCWPW1, CHRM2, TJP3, CXCL2, AMY2B,
UBE2D3, POLRMT, CCN2, EOMES, SPTBN2, PRODH, MS4A4E, SFPQ, GSDMA, KALRN, SLC25A5, ECE1, CISH, MAPKAPK2, NIPSNAP1, GORASP2, ATP2B2, PITRM1, FABP5, LRPPRC, SH3GLB1, UBE2L6, BANF1, NAGLU, NDUFA7,
NFIA, ALPI, SHANK1, NLRX1, JAG1, EPG5, SCGB1D4, QDPR, CXCR3, NDUFB9, RGS8, RRM1, NPTX1, CA1, CACNA1F, SPARCL1, FAM47E-STBD1, EEF2K, RAB3B, CADM1, MCAM, PCP4, ATXN7L2, GRK6, PYGB,
NOD1, USP25, WNT7A, NDUFAB1, PDE4D, PEBP1, MBNL1, TST, PYGL, MMP10, PTGER4, DLGAP1, CHRNA6, COQ9, RETN, TDP1, VPS39, SELENOT, RIPK2, ABHD6, COL1A1, MSRB2, BCAN, MAN2C1, SIX3,
GATA2, ATP5MC3, COX6A1, TAF4, PIAS2, PHOX2B, MITF, SRSF1, B3GAT2, CDKN1B, TNFAIP6, CHGB, TBC1D17, LBP, CCNB1, NFASC, RGS1, EIF2AK1, COX7A2, NKX2-1, PRKCB, CLDN11, VMP1, NDUFA12, NMNAT3,
F3, TOMM5, GPR17, MMP13, TRAF3, DAXX, TTPA, GLUD1, SLC35A2, COL17A1, PYGM, MICU3, DYNC1H1, CXCL11, RAB38, CCNF, SLC25A28, CYBRD1, SLC6A5, CLDN3, SORCS1, PLK3, AKT1S1, ATP5PO, LSM2,
GLS, MYB, TAAR5, HM13, CERS1, NDUFAF2, SRF, CCR7, TACR3, PCSK9, FZD1, MMRN1, CBL, LRSAM1, HGS, OPALIN, EPOR, QPRT, COX7B, COX6B1, SLITRK1, GDF11, KARS1, ATL1, APOA2,
FGF14, SLC2A13, IGFBP3, C1S, ASMT, PAICS, PDE6B, ALDOC, PPP3CA, NDEL1, YBX1, TUB, CPT1A, MC4R, DLK1, FFAR1, TUBA1B, TP53BP1, GTPBP4, ARL6IP5, HYOU1, AIFM1, SLC2A9, SMDT1, RPS6KA3,
ORAI1, CCNA1, ITSN1, TTBK2, SCAMP5, TIMM44, IL11, TMBIM6, APOO, VEGFB, NUDT1, ACLY, SNAI1, S1PR1, PPP1CA, RAB3C, GC, RPS3, TIGAR, TRIB3, RPL32, VAMP3, CSMD1, FOXP1, TRIM28,
ADRA1D, STX4, PTGER3, RPLP0, MADD, PSAPL1, NUP62, NLRP2, SP3, RNF41, CALM2, ADRA2C, PTPRZ1, ADRA1B, PRDX4, SLC20A2, UBE2V1, ARHGAP32, DHCR24, SATB2, HNF1A, CHD7, GATA3, NPLOC4, ELANE,
TUBB2B, SORCS2, PRF1, MYCN, ATG4D, ATXN7L1, KCND3, ANO3, GSTA4, GRK5, AKR1A1, DCAF17, CHEK1, RRM2, ATG4C, ATG2A, LEF1, MARCHF6, RTN1, WDR41, DNAJC10, LRPAP1, NDUFC2, SLC23A2, KCNMA1,
CDR2, GSS, FDFT1, SRRM2, RASGRF1, NDUFB7, NDUFB4, FBXO2, JUND, CADPS2, MTX1, ECE2, UBD, PDZD8, POR, HLA-B, RAB1B, TCF20, DNAJB8, SURF1, SNX9, TBX21, PDPN, ZNF184, GRIK3,
CEBPD, PYDC1, CTSK, MAFG, IFNA2, CCR1, HSPG2, AGTR2, VPS16, ITGA4, NFKB2, PHLPP1, NDUFA13, C5AR1, TOMM6, SERPINF1, RPL13A, OSBPL5, KLC4, RARA, CISD2, NRN1, TCEANC2, GZMB, RPS27A,
MCHR1, ARR3, ESCO1, TUG1, KCNK2, RNASE1, CCR3, ADRB3, EFNB3, DELE1, MET, PLXNA1, WFS1, ALDOA, GFER, RXRA, ATF2, NF1, S1PR2, INF2, PROK2, IGFBP2, CFLAR, DHFR2, AUP1,
AHCY, NDUFA6, PDIA4, CERT1, GDI1, KRT76, TAB2, SELL, CTSZ, SCFD1, UGT1A6, TAB1, NLRP6, DHX58, ESCO2, EWSR1, KCNK3, MAPK8IP1, ABCC1, CACNG2, SLC1A5, NIPSNAP2, CPEB1, CDC34, RORA,
IFIH1, PLIN2, MYOC, COX11, WASHC1, DNAJC12, ATAT1, RAP2B, SLC5A2, ARF3, TRPC5, STAR, ALKBH5, SCN3A, IQCK, NPM1, SERPING1, RBL2, PSMB5, HLA-A, CHRNA5, CD59, RGS19, ADRA1A, NEMF,
TFB1M, RAB13, KIF5C, RHAG, HPCA, TTBK1, HRK, HERPUD1, PNMA2, SDCBP2, ATP5PD, ALDH18A1, DNM3, SLC25A12, STOM, SFTPC, GFRA3, HOMER3, VPS52, B3GALT4, DNAJC7, F11R, CTSF, EGLN1, MBNL2,
SYNGAP1, ATP5F1D, XRCC1, PFN3, MOGS, DNAJC3, SUMO4, CNTN4, MYO19, CUX1, STX3, SENP1, DUSP12, NEO1, TOM1, GPR35, RPS6KA2, FEZF2, AOC1, GDAP1L1, ACSS2, DLX5, MSR1, OGT, SEL1L,
NDUFA11, RAB3IL1, CHIA, VPS54, TREH, UGT1A4, CRBN, PSMB9, PAX7, P2RY4, RALA, SETD1A, NDUFA8, TNFAIP3, TUBB8, IFITM3, SLC2A5, EFNB1, PDSS1, TUBA1C, ADARB2, CDKN3, NLRP12, GMFB, MAPKAP1,
PDPK1, UGT1A10, TLCD3B, EMX2, EPN2, ST3GAL2, GPR139, NDUFV3, HK1, TYK2, GAN, CALM1, PFN4, PLA2G10, SLC22A4, CHD8, C1R, STC1, IKBKE, SLC6A8, IL16, NDUFB2, ZIC1, WASHC3, HLA-DQA2,
RANGAP1, RARB, CXCL5, PSMC3, DDB1, TIMM17A, PCBP1, CNTFR, GBP2, TTC19, KCNN4, FLOT2, MYH6, SLC44A1, STAMBP, DNAJC19, ISCU, TRIM13, GAS6, SHARPIN, NFATC4, LALBA, PLXNA2, PDK4, MEFV
